Gene set: Ceramide (d18:1/16:0)
Species: Homo sapiens
Database: Harmonizome dataset HMDB Metabolites of Enzymes
Link: http://www.hmdb.ca/metabolites/HMDB04949
Set type: metabolite
Association: protein-metabolite associations by manual literature curation
Measurement: association by literature curation

Genes (74):
CD1D UGCG CD1A AUH CERK PIGP SMPD1 LCT SPHK1 PIGF LARS1 IVD PIGY SMPD3 PIGO CPTP PLPP2 PIGM CD1B GM2A NSMAF MCCC2 PIGN PIGC PLEKHA8
GBGT1 ASAH2 GPAA1 PIGT SMPD2 PIGG PLEKHA8P1 B3GNT5 PIGH CERS5 PIGL ACER1 PLPP3 UGT8 ABCA7 PIGV SGMS1 GLTPD2 PLPP1 B3GALT5 PIGA SGPL1 LBP GLTP SMPD4
CERS1 ASAH1 GBA1 PIGW CERT1 PIGQ NPC2 PIGB PIGK CD1C CD1E GALC LARS2 PIGX ASAH2B MCCC1 PIGS PIGZ ENPP7 ACER2 PIGU KLRB1 GBA2 SGMS2
